tacrine
Homo sapiens, DrugCentral

Targets (12):
- BCHE (butyrylcholinesterase): inhibitor; mechanism of action; pIC50 7.301; enzyme
- ACHE (acetylcholinesterase (Yt blood group)): inhibitor; mechanism of action; pKi 7.14; enzyme
- SLC6A2 (solute carrier family 6 member 2): pKi 6.29; transporter
- CHRNE (cholinergic receptor nicotinic epsilon subunit): pIC50 7.36; ion channel
- GRIN1 (glutamate ionotropic receptor NMDA type subunit 1): pIC50 4.36; ion channel
- APP (amyloid beta precursor protein): pIC50 7.91; unclassified
- SLC22A1 (solute carrier family 22 member 1): pIC50 4.66; transporter
- GRIN2A (glutamate ionotropic receptor NMDA type subunit 2A): pIC50 5.31; ion channel
- CYP2D6 (cytochrome P450 family 2 subfamily D member 6 (gene/pseudogene)): pIC50 6.523; enzyme
- GRIN2B (glutamate ionotropic receptor NMDA type subunit 2B): pIC50 4.36; ion channel
- ADRA1D (adrenoceptor alpha 1D): pKi 5.954; gpcr
- AOX1 (aldehyde oxidase 1): pIC50 5.301; enzyme
